GO term: actin filament fragmentation
Species: Xenopus tropicalis
Database: Gene Ontology annotations
Description: The severing of actin filaments into numerous short fragments, usually mediated by actin severing proteins.
Identifier: GO:0030043
Parent terms: is a actin filament depolymerization
Aspect: biological process
Evidence codes: IBA biological aspect of ancestor

Genes annotated directly (3):
- cfl1 (cofilin 1 (non-muscle)): involved in, IBA
- cfl2 (cofilin 2 (non-muscle)): involved in, IBA
- dstn (destrin, actin depolymerizing factor): involved in, IBA
